Voltage-gated potassium channel Kv1.1 (KCNA1)
Therapeutic Target Database, literature-reported target

Gene: KCNA1
Synonyms: Voltagegated potassium channel subunit Kv1.1; Voltagegated potassium channel HBK1; Voltagegated K(+) channel HuKI; Potassium voltagegated channel subfamily A member 1; KCNA1
Class: Voltage-gated ion channel
Function: Voltage-gated potassium channel that mediates transmembrane potassium transport in excitable membranes, primarily in the brain and the central nervous system, but also in the kidney (PubMed:19903818). Contributes to the regulation of the membrane potential and nerve signaling, and prevents neuronal hyperexcitability (PubMed:17156368). Forms tetrameric potassium- selective channels through which potassium ions pass in accordance with their electrochemical gradient. The channel alternates between opened and closed conformations in response to the voltage difference across the membrane (PubMed:19912772). Can form functional homotetrameric channels and heterotetrameric channels that contain variable proportions of KCNA1, KCNA2, KCNA4, KCNA5, KCNA6, KCNA7, and possibly other family members as well; channel properties depend on the type of alpha subunits that are part of the channel (PubMed:12077175, PubMed:17156368). Channel properties are modulated by cytoplasmic beta subunits that regulate the subcellular location of the alpha subunits and promote rapid inactivation of delayed rectifier potassium channels (PubMed:12077175, PubMed:17156368). In vivo, membranes probably contain a mixture of heteromeric potassium channel complexes, making it difficult to assign currents observed in intact tissues to any particular potassium channel family member. Homotetrameric KCNA1 forms a delayed-rectifier potassium channel that opens inresponse to membrane depolarization, followed by slow spontaneous channel closure (PubMed:19912772, PubMed:19968958, PubMed:19307729, PubMed:19903818). In contrast, a heterotetrameric channel formed by KCNA1 and KCNA4 shows rapid inactivation (PubMed:17156368). Regulates neuronal excitability in hippocampus, especially in mossy fibers and medial perforant path axons, preventing neuronal hyperexcitability. Response to toxins that are selective for KCNA1, respectively for KCNA2, suggests that heteromeric potassium channels composed of both KCNA1 and KCNA2 play a role in pacemaking and regulate the output of deep cerebellar nuclear neurons. May function as down- stream effector for G protein-coupled receptors and inhibit GABAergic inputs to basolateral amygdala neurons. May contribute to the regulation of neurotransmitter release, such as gamma-aminobutyric acid (GABA) release. Plays a role in regulating the generation of action potentials and preventing hyperexcitability in myelinated axons of the vagus nerve, and thereby contributes to the regulation of heart contraction. Required for normal neuromuscular responses (PubMed:11026449, PubMed:17136396). Regulates the frequency of neuronal action potential firing in response to mechanical stimuli, and plays a role in the perception of pain caused by mechanical stimuli,but does not play a role in the perception of pain due to heat stimuli. Required for normal responses to auditory stimuli and precise location of sound sources, but not for sound perception. The use of toxins that block specific channels suggest that it contributes to the regulation of the axonal release of the neurotransmitter dopamine. Required for normal postnatal brain development and normal proliferation of neuronal precursor cells in the brain. Plays a role in the reabsorption of Mg(2+) in the distal convoluted tubules in the kidney and in magnesium ion homeostasis, probably via its effect on the membrane potential (PubMed:23903368, PubMed:19307729).

Drugs by highest clinical status
Investigative: mast cell degranulating peptide (blocker (channel blocker)); [14C]TEA (blocker (channel blocker))
